# rapadilino syndrome

Organism: Homo sapiens
Source: DISEASES (Jensen lab), knowledge channel; confidence from 1 to 5

A syndrome that is characterized by radial ray defect, patellae hypoplasia, cleft palate, diarrhea, dislocated joints, limb malformations, long nose and normal intelligence, has material basis in homozygous or compound heterozygous mutation in the DNA helicase gene RECQL4 on chromosome 8q24.

Genes annotated directly (1):
- RECQL4 (RecQ like helicase 4): confidence 5, MedlinePlus

Identifier: DOID:0050774
Synonyms: radial and patellar aplasia; radial and patellar hypoplasia
Parent terms: is a autosomal recessive disease; is a atrial heart septal defect; is a Rothmund-Thomson syndrome; is a Congenital Limb Deformities; is a Dwarfism
